# Bromodiphenhydramine H1-Antihistamine Action

Organism: Homo sapiens
Source: PathWhiz, Enrichment Map gene sets

Genes (8):
GNAQ, GNB1, GNG2, HRH1, ITPR1, NFKB1, PLCB1, PRKCB

Identifier: PW059740
